Posterolateral visual area, layer 2/3
Mus musculus (genes given as human orthologs), Harmonizome dataset Allen Brain Atlas Adult Mouse Brain Tissue Gene Expression Profiles

Set type: tissue
Association: gene-tissue associations by differential expression of gene across tissues
Measurement: gene expression by in situ hybridization

High expression (1260):
CAND2 SYP GADL1 ZC3H10 IKZF2 CITED2 DLG1 LASP1 INSM2 BORCS6 FAM110D TNPO3 SBDS ZNF598 OSBPL10 JAGN1 SSMEM1 PHF1 GCK LTB ZMYND19 OVOS2P DUSP26 RPTN BAZ1A
LOC101928220 OR9Q1 CLEC4F B3GNT3 ABCB6 GAL3ST1 SLITRK1 TENT2 SCN11A TVP23B CASP7 SPATA25 JSRP1 TAF5L RSPH6A FADD FERD3L LACTB TRIM63 SLC12A5 DEF6 HUS1B SFMBT1 TRRAP OTOL1
UNCX UNC13A FRMD6 RYK CNTN3 SLC17A5 MRPL55 CILK1 ZFYVE27 DDX19A STUB1 HOXB3 BYSL CD34 ARHGAP32 HOXD12 POU3F2 LPCAT4 TIMM17B ZNF652 TNFRSF11A SETD4 CALHM6 ATG4C AHRR
TIMM10B AIMP1 ZNF648 CCDC70 ADAM18 GNL3 WDR33 SLC46A3 HHIPL2 LYRM1 CYP39A1 BRSK1 HMX2 RSF1 DNASE1L1 RAB4B L3MBTL3 MYRIP KALRN BKGD PDZRN3 TMOD4 RARS2 EHHADH CHP2
DACT2 ACVR1B UBTD2 DCLK1 TMEM138 CNTF RBM22 DNAH5 MTMR7 TBX4 CD7 PTGS2 CSF3R RGS4 DIS3L2 SYN1 SMYD1 DDX42 NRAS TRPC4AP HTRA2 XRCC4 TESMIN MIMS2 LARP6
AGXT ARFGAP3 API5 HIGD2A YME1L1 EFHD2 ANKRD42 EGR2 PHKA2 DSN1 CCDC9 CTPS2 AGMAT CRACR2B ING2 SPTBN4 NQO1 ARNT RAB28 KCNN4 ANK3 CA4 ADAM17 PIK3R5 RNF214
TMEM167B FUCA2 GTF2H4 SACK1F THNSL2 WHR1 PLAUR YY1 GDF6 MAFF SAFB NUMBL DNAJC8 MYO1F ACSS3 SPATS2L HS6ST3 ZNF334 VGLL4 TET3 IL31RA LRRC56 C3orf70 ZNF428 ZNF282
SEC22A DAB2IP SAMD7 RAD23B PTCRA CDH12 ANG RBM15B SLC25A43 MARCHF6 GLYCTK LRRC69 RTN4 GPKOW SERINC1 EDC4 SCMH1 NOC4L ATP13A1 RTF1 CCAR2 TAOK1 ADPGK AKIRIN1 RAB3A
CDT1 CENPH EDA2R GALNT7 CLDN9 PPP1R3B WDR17 TIMM21 EVC2 SLC34A3 NPTX2 TSSK2 PTPN6 NAA20 TMEM256 OAF CFAP119 TMEM86A CRK MTPN METTL25B CDH26 NUSAP1 SPPL3 MAP9
OGA DDX27 FARP1 CAPZB RAI1 LPCAT3 TYRP1 PIM3 PLA2G4B PPP1R14D LYSET R3HDM1 MAT2B DCTN6 ABHD6 MINDY4 ESRP1 DUSP6 BBIP1 TMEM119 IFRD1 GSC2 ADRB1 UTS2R YKT6
DYM WDR83 LAT KIFBP ARFGEF3 TMBIM4 DBT FGA MPIG6B HOXA6 IFT27 SAA1 NAP1L3 TMEM45B CD47 WNT9A RNASEH1 MTX1 FOXS1 PRICKLE3 DRP2 BAIAP2L2 ARL8B ARHGAP10 SMG7
ACTB SUGCT QTGAL CD40LG UVRAG ZDHHC8 HPS3 ISM1 KDM7A EIF2AK2 IFI35 MCL1 STK40 SUSD3 ZC3H14 NECTIN3 NUP62 MLIP TOE1 PPP4R3B CABLES1 TTYH3 COCH TIMM8B NMD3
ABL1 TRIM44 SNRNP35 SCNN1A AMMECR1L SSTR5 PGBDF YBX3 YJU2 NUDT5 RTF2 ASRGL1 ARV1 FGR CCDC120 DNASE2B DUSP9 TNFRSF19 SMIM24 FAR1 TFPT PRKD2 GUCY1B1 ARPP21 PLEKHA4
SLMAP SPAG5 REX1BD LYAR PTX3 RITA1 ZBTB33 HR KCNH5 GTF3C4 PAWR TIMM44 OXGR1 SNX15 CENPC SEMA3G KCNIP3 JAZF1 RTBDN LMTK2 CCDC146 LARP1 EED LLGL2 FBXO41
FIBIN ENOPH1 ZNF281 CPS1 CRPPA RBM26 ZSCAN30 SRPX LAMTOR1 FOS RFC5 KPNA6 DENND5B GAB2 MRAS PTPRK CD8A AP1S2 MRPL48 CD207 ZAR1 PCDH10 CLCN3 IL12B PER2
PHACTR1 UCHL5 JDP2 C12orf57 ELK4 GPAM ZBTB45 TRAPPC3L MFAP3 PDE6B QRICH1 FAM110A KNSTRN RORB CNTLN NMT1 ATAD1 CUEDC1 EPHA4 DR1 RBFOX2 UBE2G1 MRPL36 SPMIP8 DMTN
RBFA BLTP3B POLR2J PRPF38A BHLHE40 CTSG OR13J1 MAPK4 SERPINF2 PTRH1 APBB3 UCMA IL27 SLC6A18 BRIP1 RHPN2 SH3GL2 SPHK2 MICAL1 TMUB2 KRT77 SPRED1 RGS3 GSK3B RGS14
CLEC18B IRX6 TBPL1 C7orf25 OTUB2 HDDC3 GSG1L SLC10A7 PRRG3 RBM39 SSU72 ARL4D EIF2AK4 EGLN1 TP53I11 ZNF513 MIXL1 ACP3 ST3GAL5 GMEB1 STX1A SSR4 CRYBB1 SYNPO ROS1
MPV17 SMARCA2 CACNG1 DYDC1 FOXF2 MAN2B1 CCDC28A POLR3C RP9 EIF4EBP1 IRGC SNX12 IGSF6 PHF21B CACNB3 MRPS6 NFATC4 OR52I2 LYSMD4 TIMD4 LSR UBE2Q1 RIPOR1 TMEM17 SORL1
MMS22L PABPN1L GPR18 FMN2 SASH3 PPP2CA UBIAD1 POLR3GL TIGD5 XRN2 IRS2 PACSIN1 HEBP2 ATXN1 SBNO1 IRGQ DCTPP1 NR4A1 YIPF3 OVCH2 NLRP6 HCAR1 CAMK2A ALG6 MED30
PAK6 FKBP15 LRRC8B NECAP2 GLIS1 OXNAD1 SYCP1 UBL5 DOHH MGAT5B DUSP14 HSD3B2 HACD2 CCR7 F11 HPGDS ZC3HAV1 NDUFAF8 SCHIP1 MAD2L2 NPNT OTC STARD3 C1RL POP5
CCDC169 KLK7 OLFM2 RPUSD1 CTDNEP1 SLC52A2 PTGIS AMZ1 ZMYND8 PRKAR2B PEX11G PSMD3 HEG1 ARHGEF7 CNNM4 PCK1 TRAK2 OBP2B AVEN ZC3H11A WSB2 IFT38 GID8 CD200R1L PPP1R9B
PDP1 CARS1 ASCC3 FOSB RHOBTB2 POLI TUB RRAGD LRRC2 CNEP1R1 HECW2 PEX11A CYB561D1 OR5I1 EPHA5 FST RNF169 ELAPOR1 COX20 MIB2 NAIF1 SLC39A10 CLEC4A DCTN5 SLC66A1
RASSF3 FGF8 THBS4 UPB1 ZKSCAN8 ORC6 SRSF6 PSME3IP1 POLR3H NPY1R TBC1D19 RNASE10 ARHGEF39 AMPD1 ALG3 LRRTM3 PCNP MRPL18 RBSN BRWD3 PCK2 OR4M1 LCN12 HIC1 NYAP2
CLDN23 PRAG1 GAPDH ANAPC16 STK25 URB1 MAP3K6 ADTRP NME6 POLA2 CIMIP2B COG4 ACBD6 CTNND1 GMIP IL36A CTDSPL2 PRKAA2 DPF1 SEC14L2 SHARPIN RHBDL1 ROR1 ZNF280B DUSP18
RGS18 LAS1L PTH DIO2 SOS1 GRAMD1B HPCA JMJD4 CAMTA2 NOTCH1 HS6ST1 GMPPB FCRL1 ARGLU1 PPAN AKTIP MYOG KCTD16 VGF ZNF551 LARGE1 XKR7 FUT1 UNC13B HKDC1
KCNT2 METTL5 PSMF1 RBM10 SLC30A7 NRARP SLAMF6 ZNF655 BLK UPF3A SETD3 SLC9A9 GSTK1 FGF9 UBE2M CCDC148 PRND RPS6KA3 SLC10A3 RPA2 PCDHB4 IL1A TMEM60 RILPL2 REPS2
FSTL3 RS1 POLR1C LPAR2 S100A9 BPIFC PPFIA3 DCAF12 KPNA3 OR51I2 TPGS2 ZNF35 LARS1 ATG12 NR4A3 FANCL CNNM1 ARK2C POU5F1 BLVRB IGFN1 POLG VPS72 LOX JCAD
NCR1 TLCD3A BTBD8 PLD3 KIF15 GRPR SOX18 FBXW7 GLP2R ALDH1B1 MMP21 CD300E TIPE2 MYL1 TMEM42 DNAJB5 STK10 GPD2 EPB41L1 MXD4 TNNT3 SF3A3 MDFIC XPNPEP1 BRSK2
CFAP410 CD72 TMA7 SERTAD1 KRI1 VPS8 CLYBL EXOC4 BSX SHISA5 GPR61 OSBPL3 GON4L ERF LRRC8D STXBP5 CNBD2 VAMP7 PSMG3 RXYLT1 SPECC1L HM13 SLITRK4 RAD21 RFC1
FEZF2 CIRSR CGGBP1 PER1 FCSK RIOK1 SGSM2 OPA1 GDF7 RPRD2 POLR1H FAM131A IFT20 CIRBP PLCG1 CD70 IL13 PPIA TCAF2 NDUFAF3 ENDOV ARL11 ATG16L1 PCDHGA1 DDX54
AMOTL2 HSBP1 YPEL1 PLA2G5 CDK10 EXT2 PCDHA5 THRB LZTS3 RBKS RASAL2 TRPV2 PRR15 KIAA1549L TTC8 DDX50 POFUT4 PBX2 MRPS24 SETD2 PDE8B CAP2 ZP1 KLRD1 PAK5
KIF27 SLC16A7 LPAR4 SOX30 RUNDC3B CASP8 CREB3L4 DCAF5 MRPS33 TCOF1 MNX1 CCN5 MMRN1 GLCCI1 PRKACB MLANA NEIL3 MAP3K5 PRSS22 SKAP2 PRG2 AIFM2 ARIH2 USP31 LYPD8
CELA2A MAPK14 AFAP1L1 FKBP1A PIGA PPM1H CEP55 SUMO2 SH3RF3 SEPTIN12 EGR3 GPR174 RAB11FIP4 VNN1 HOXD1 CCDC93 BCAS2 TRIM38 PTN EXD2 KLHDC1 LHFPL1 TMEM116 NGEF RAD1
EIF2B4 HEBP1 BNIP1 METTL3 ZDHHC21 PPP1R37 SERPINA5 KLHL30 RTN4R DENND4C CHRM4 SUSD4 GZMA PODN OSBPL11 MYOCD ATF7 HTR3A TFIP11 TBC1D8 DOK3 NKAP DPY30 SLC19A3 TBC1D30
ING5 ZDHHC16 SLC4A11 DTX3 ANO2 CYBA MAF1 MET MAGI2 AREG TUT1 TAS1R1 SIN3A PHAF1 HIVEP3 REN ARFIP2 SHC2 MED26 PTP4A2 SH3BP1 GPR34 BDNF RPP25L DPEP3
CDK19 SLC25A45 HMGCR NEDD8 OR6B1 SHTN1 MAMDC2 DUSP29 CRLF1 PPP1R15B SFXN3 LAMP5 CCN1 DBN1 RPF2 KRT1 RAB6A DNAJC28 PPM1M CHRND WNT10A MUSTN1 USH1C RSPO4 HSP90B1
INSYN2A SMNDC1 SSNA1 APBB1IP SLC17A4 TAAR2 RALY RABGEF1 SMOX MTHFD1L SPMIP10 PHYHIP MED14 NXN CSMD1 PLA2G2F COG3 MSTN GUCY1A1 ARHGEF9 ELL2 SEMA4C TSEN34 CEP170B RPP25
WDR12 FOXN2 KSR1 LGI1 NKAIN1 NCAPG TNRC18 MEN1 GLT8D2 ZBTB26 GCC1 TES TTC28 CAV2 RAPGEFL1 GPA33 PCDHGB3 DNAJB13 MEAF6 STARD8 CCL20 ZNF446 DCBLD2 AGER STOM
MKRN3 ST8SIA2 SEPTIN1 PCNX1 C1orf56 CHCT1 GOLM2 HCFC2 TMEM120B AKT2 SPACA1 NXPE4 GPN2 KLHL40 ATP2B2 LYPD4 BIRC6 MTMR9 CHRM3 GRIN2A LHX2 KCNF1 SPEF1 YRDC RNF146
MVP FBXO42 LRWD1 CRY2 PKNOX2 RPSA CEL SH3TC1 MID1IP1 CHEK1 SIGLEC10 NHERF4 PRPF39 SMG6 EPOP FAM32A FUNDC1 PYCR2 POLR1B IL18 TOMM22 KCNB1 SEPTIN6 SIM1 IDI1
SARS2 AQP8 PLA2G15 NWD2 CLBA1 MAP10 ZNF780A CSRP3 TTLL1 ZNF382 ERICH6B BIRC2 DISP3 PCNX3 CTRB2 SPAG6 SNRNP25 ADGRB1 MPP2 SLC5A12 APLN PPIC SLC25A21 GATAD2B CDCP2
FERRY3 KRT8 USP2 COXFA4L3 SPRED2 TNNC1 FSTL4 TRAPPC12 GINS1 RAPH1 RSPH14 REM2 FDFT1 CCDC22 OTUD6A TRIM54 ZFAND3 CNFN GRM7 TMCC2 ITGA1 KLF9 NLGN2 BOLA1 RBM20
SH3PXD2A METTL6 METTL9 SLC35C1 SNX9 SPATA31F1 UBE2B LRATD1 SELENOK PHF8 TMEM106A MAN2A2 LIPK SLC27A5 SHOC1 SFRP4 PWWP2A CEBPD PI4KA P4HA1 FBRSL1 SURF6 PTPN5 LIMA1 ACAP1
HOXD3 CYP3A7 C11orf87 ABL2 F7 SLC9A2 NMI CIBAR1 NOCT PHOX2A RAB6B CHRM1 MTUS2 GRIA3 NUCKS1 TMEM132A CD84 STRC GOLGA7B TMEM88 RFX4 LRRC4C AP5B1 HERPUD1 ATP6V1G2
MORC2 CD40 VMA22 FCHO1 VTI1A VPS37D ADAMTS8 MYSM1 BAG4 PLXND1 C11orf86 ARL15 SSB CA1 ARF1 MSL2 SKIC2 TNFSF8 TNFAIP6 MARCHF4 C17orf58 LRRC41 VPS26A ARHGEF18 ROMO1
TMEM81 PCDHGC5 CORO1A GSTM3 C9orf50 LIN7A CCDC59 CBX6 TBC1D23 RNASE9 FOSL2 TAF6L TEX56P ASPSCR1 ADAP1 PDCD1 MSR1 C8G TRANK1 RGL3 SOWAHB SNX5 RGS7BP RNF10 DNAJC14
RTL1 NCOA2 LNPK GADD45B KRT24 CAMSAP2 TFAP2B GAL3ST3 PPEF1 MRTO4 HOOK1 GRM3 SPINK5 RC3H1 FAM161A COA5 SATB1 CIC OLR1 KLF4 PRSS46P ZNF169 MESP2 SLC2A13 SFTPA1
INHA TOR1AIP1 INSM1 ARTN BCL2L11 FREY1 SLC36A2 NHLH1 EEF1D MID1 JADE3 KIAA0513 SPACA9 PLIN2 VMAC SRPK1 DRC4 MDFI EIF2AK3 RAPGEF1 PLS1 SNAI3 KHNYN AP1M2 FZD10
SIRT1 TSGA10IP IFI16 OR6A2 TBC1D20 MEF2C KLRG1 TREH MAN2A1 CAMK1G PQBP1 DDX41 EPB41L2 BCOR ANKRD27 LIG4 PTK2 TBC1D1 CELF3 IER5 NARS2 SATB2 ADAM12 PIP4K2C UNC119B
IHH CD300C ZNF239 ZC3H4 TCEAL5 RBM15 SPIN1 APOB ABCE1 TGM5

Low expression (352):
TMCC3, RASSF9, OVCA2, ZNF658, SPATA22, LY6G6D, LDLR, AAMP, ST7, BRIX1, GSTM4, SAV1, CDIN1, FBXO8, MBTD1, MAPK6, HAUS1, ZFX, MS4A7, AAR2, DLEC1, PI15, FAM90A1, TEX261, CHORDC1,
HOOK3, ANGPTL4, UFC1, MIMS1, WDR55, ETNK1, BEND3, RPAIN, CHD7, RIT1, REEP4, SFPQ, KCNN3, MCM8, EVI2B, PCBP3, EPM2AIP1, EPPIN, ADAT1, ZNF560, SAR1B, SBNO2, ARHGDIB, SH3BP5, PIK3R4,
ZFAND2A, TEX46, MTSS2, C1GALT1, SLC25A5, CHAF1A, TOP1MT, TMEM94, PGD, UQCRC1, ESPL1, WDR46, HDGF, SERPINB1, NTF4, NHP2, ATP1B3, TKT, ENPP4, SFSWAP, PAQR6, POLE3, KLHL24, EIF6, PI4K2B,
THNSL1, MTSS1, NUP93, CDK5R1, NBAS, STYXL1, GET4, PPP3R2, ITGA5, GRM6, CMPK2, RAB13, ARMH4, POC1B, PCYT1A, ZFHX3, IFT52, RPL18A, UTS2B, MZT2A, RBBP6, NRG4, METAP1D, NFATC1, PWP1,
DYRK1A, TUBB1, C4orf51, TASP1, CD79A, GTF2I, SLC22A12, WIPI2, NDUFS1, ATP2A2, MORN3, LONP2, CRYBA2, SIGLEC8, DMRT3, PRR5L, AMDHD2, CNIH1, ALDH1A2, FLT1, CENPF, TNFSF14, ENTPD1, PRUNE2, KIDINS220,
METTL27, CFAP44, KIAA0040, KRT5, NANP, PRNP, BRCC3, RNF216, PPHLN1, CNTN2, IMPG2, HDC, ZNF780B, ZC3H11D, SHROOM1, SUPT6H, HGH1, MRPS15, FBXL13, BRMS1L, MARK4, FAM162A, GHITM, LDLRAP1, UBE2V2,
CMTM5, NAPEPLD, HDAC3, CIZ1, NTNG1, TEDDM1, TNFRSF21, ZNF182, TCF7L1, HECTD4, CD164, RASSF8, GOLPH3L, ADAMTS10, FGFR1, MOK, CBLIF, HES3, RAB21, BCL2L12, LAMTOR4, ZNF263, MAP6D1, ADAM11, ACSL6,
PKIA, DNHD1, TXNRD3, SLC7A5, DISP2, CS, ZFP30, CHRNA3, APOOL, UQCRC2, ALS2CL, UAP1, HSPB8, RNASEH2A, BLCAP, FZD8, FKBP9, GLE1, CLTA, SAT1, TARS2, MLF1, CMTM8, IER3IP1, LPO,
CPE, ALDH1L1, RBM4, TROAP, C20orf141, SLC34A1, APOF, MEPCE, S100PBP, ARRDC5, SLC6A15, LRRC20, USP54, EIF4ENIF1, PRSS33, SF3A1, ILF3, GJB2, SRPRB, SLC25A22, TMF1, RNF14, LDB1, NOC2L, HUWE1,
TEX2, PELI2, CAPRIN1, CELA1, SLC35E1, GJC3, FBXO28, S100B, LRAT, CDS2, PCYT2, SNAP91, SETD7, TSPAN7, FIG4, SLC7A6, SCP2, CUL4A, SARS1, METRN, FADS1, FGF17, RAN, RGR, DPT,
TIMCC, COQ7, MTCL3, ABCA2, ATE1, FIBP, GSTO1, ELOVL6, AP2A1, ARL6IP1, CNTNAP2, KRTAP13-2, RTL3, FBXO44, MMACHC, ERLIN2, PTGDR2, ANAPC2, PAPSS1, REPS1, SFXN2, TM4SF20, CRTC3, TCEA3, SNURF,
AHCY, SLC26A3, RALGPS2, TMEM8B, AIMP2, IL27RA, PPM1N, ISCU, CMA1, MMEL1, SLC26A5, ACTR1A, FASN, PRKAA1, PTBP2, CSK, CAAP1, DDX60, KBTBD3, HOXD9, CA14, CMKLR2, BNC2, MYH4, BSG,
PLIN3, PARN, OR1L8, ARHGAP36, ST8SIA1, VARS1, CYP2F1, SSC5D, COPB2, ASPNAT, AVPI1, TUBB2A, DBR1, CNKSR3, CD48, NFATC2, EPHB1, CACHD1, AQP9, CCDC85A, PES1, CLDND1, CLCA2, AMIGO2, DOCK6,
M6PR, SYTL5, TRIM68, ANO4, RTRAF, RSBN1L, CHAT, TMBIM1, LRSAM1, TATDN2, CD5L, CBX5, LGALS3BP, CCSER2, TP53BP2, APP, POLR3E, LRRC8C, TSPO, MAB21L2, BCAT1, GFAP, BET1, SLC9A8, TP53RK,
SULF1, SLC38A1
